Organism: Homo sapiens
Source: Gene Ontology annotations
Aspect: biological process
Evidence codes: IBA biological aspect of ancestor

Genes annotated directly (1):
- XPR1 (xenotropic and polytropic retrovirus receptor 1): involved in, IBA

GO term: phosphate ion export across plasma membrane
The directed movement of phosphate ions (Pi) from inside of a cell, across the plasma membrane and into the extracellular region.
Identifier: GO:0180029
Parent terms: is a phosphate ion transmembrane transport; is a export across plasma membrane
